# sulindac sulfide

Organism: Homo sapiens
Source: Harmonizome dataset CTD Gene-Chemical Interactions
Set type: chemical
Association: gene-chemical associations by manual literature curation
Measurement: association by literature curation

An aryl sulfide that is a metabolite of sulindac. A non-steroidal anti-inflammatory drug, which also has anticancer activity. (Chemical Entities of Biological Interest Ontology, CHEBI_75408)

Genes (71):
AHR, ALOX15, ANXA5, APOA1, APP, AR, ATF3, BAD, BAX, BCAR1, BCL2, BCL2L1, BID, CASP3, CASP7, CASP8, CASP9, CCND1, CDH1, CDKN1A, CEBPB, CFLAR, CTNNB1, EGFR, EGR1,
ELK1, ERBB2, ERBB3, ERBB4, ESR1, FABP1, FABP4, FMO3, GDF15, GSTP1, HM13, ID1, IKBKB, KLK3, LAMC1, MAD2L1, MAP2K1, MAPK1, MAPK3, MAPK8, MET, MSX1, NFKB1, NFKBIA, NQO1,
PARP1, PGR, PPARD, PPARG, PSEN1, PTGDR2, PTGS1, PTGS2, PTK2, RB1, RELA, RHOA, STAT3, THBS1, TNF, TNFRSF10A, TNFRSF10B, TNFSF10, TP53, UGT1A1, YWHAE

Link: http://ctdbase.org/detail.go?type=chem&acc=C025462
